mmu-miR-302d-3p
Mus musculus, DIANA-TarBase v9

Targets supported by HITS-CLIP (90):
6030458C11Rik, Abca1, Actb, Alg9, Appl1, Arid4b, Arid5b, Atf4, Atg13, Bcl2, Cbx6, Cct2, Cd37, Cish, Cltc, Dgka, Dnajc3, Dusp4, Eif4g1, Ell2, Emc6, Enc1, Epn1, Fam169a, Fzd10,
Gga1, Hbegf, Hmgcs1, Hr, Igf2bp1, Il6ra, Irf1, Irf4, Jarid2, Kat6a, Kmt2d, Kremen1, Lars1, Mat2a, Matr3, Mbnl1, Mcm3, Mfsd2a, Mtmr3, N4bp1, Nfyb, Ninl, Nucleolin, Otud4, Pdcd11,
Peg3, Pim1, Plekha3, Polq, Prkaa1, Prr5, Psap, Reep3, Riok3, Rpap1, Rpl4, Rragd, Scd2, Senp3, Setd5, Sfpq, Slc19a2, Slc26a2, Slc35a2, Sos1, Stk11, Tars1, Tmem184b, Tmem248, Tmem64,
Trim25, Trim71, Trip12, Trp53inp1, Txnip, Ube2b, Usp32, Vcpip1, Wdsub1, Wipf1, Xpo1, Zbtb26, Zbtb38, Zfp367, Zfp871
